IGF2BP1
Homo sapiens, miEAA, miRTarBase mature

microRNAs (93):
hsa-miR-196a-5p, hsa-miR-4433a-5p, hsa-let-7c-5p, hsa-miR-548ar-3p, hsa-miR-19a-5p, hsa-miR-6075, hsa-miR-548az-3p, hsa-miR-190a-3p, hsa-miR-7852-3p, hsa-miR-1537-5p, hsa-miR-625-5p, hsa-miR-99b-5p, hsa-miR-5195-5p, hsa-miR-4458, hsa-miR-4433b-5p, hsa-miR-378a-3p, hsa-miR-140-5p, hsa-let-7b-5p, hsa-miR-877-3p, hsa-miR-6831-5p, hsa-miR-4774-5p, hsa-miR-585-5p, hsa-miR-138-5p, hsa-miR-2355-5p, hsa-miR-548aq-3p,
hsa-let-7e-5p, hsa-miR-548g-3p, hsa-miR-6131, hsa-miR-4718, hsa-miR-98-5p, hsa-miR-7108-5p, hsa-miR-6514-3p, hsa-miR-3692-5p, hsa-miR-548x-3p, hsa-miR-1538, hsa-miR-19b-2-5p, hsa-miR-9-5p, hsa-miR-8080, hsa-miR-4745-3p, hsa-miR-4789-3p, hsa-miR-200a-5p, hsa-miR-3927-3p, hsa-miR-891a-3p, hsa-miR-4524b-3p, hsa-miR-642b-5p, hsa-miR-615-3p, hsa-miR-6798-3p, hsa-miR-320a-3p, hsa-miR-4999-5p, hsa-miR-5010-3p,
hsa-miR-630, hsa-miR-1229-3p, hsa-miR-133a-5p, hsa-miR-3688-5p, hsa-miR-6885-3p, hsa-miR-548ah-3p, hsa-miR-200b-5p, hsa-let-7c-3p, hsa-miR-548aj-3p, hsa-miR-2113, hsa-let-7a-5p, hsa-miR-5681b, hsa-let-7i-5p, hsa-miR-548j-3p, hsa-miR-4474-3p, hsa-let-7g-5p, hsa-miR-6747-3p, hsa-miR-6814-5p, hsa-miR-4639-5p, hsa-miR-3935, hsa-miR-8485, hsa-miR-4763-5p, hsa-miR-548ae-3p, hsa-miR-19b-1-5p, hsa-miR-6793-3p,
hsa-miR-491-5p, hsa-let-7f-5p, hsa-miR-5011-5p, hsa-miR-548a-3p, hsa-miR-4500, hsa-miR-3668, hsa-let-7d-5p, hsa-miR-577, hsa-miR-6811-3p, hsa-miR-196b-5p, hsa-miR-214-5p, hsa-miR-548f-3p, hsa-miR-548am-3p, hsa-miR-548e-3p, hsa-miR-193a-5p, hsa-miR-484, hsa-miR-1266-3p, hsa-miR-7160-3p
